Organism: Homo sapiens
Source: Harmonizome dataset GeneRIF Biological Term Annotations
Set type: biological term
Association: gene-biological term associations from literature-supported statements describing functions of genes
Measurement: association by literature curation

Genes (35):
- AGT (angiotensinogen)
- ARX (aristaless related homeobox)
- BSND (barttin CLCNK type accessory subunit beta)
- CACNA1A (calcium voltage-gated channel subunit alpha1 A)
- CCL22 (C-C motif chemokine ligand 22)
- CXCL10 (C-X-C motif chemokine ligand 10)
- CXCL11 (C-X-C motif chemokine ligand 11)
- CYP1A2 (cytochrome P450 family 1 subfamily A member 2)
- CYP2C9 (cytochrome P450 family 2 subfamily C member 9)
- DMD (dystrophin)
- DRD5 (dopamine receptor D5)
- ENG (endoglin)
- F9 (coagulation factor IX)
- FGFR3 (fibroblast growth factor receptor 3)
- FOXP1 (forkhead box P1)
- IGF1 (insulin like growth factor 1)
- IGF2 (insulin like growth factor 2)
- IL17A (interleukin 17A)
- IMPA1 (inositol monophosphatase 1)
- LCN1 (lipocalin 1)
- LEP (leptin)
- LRRFIP1 (LRR binding FLII interacting protein 1)
- MIR146A (microRNA 146a)
- MTHFR (methylenetetrahydrofolate reductase)
- OGA (O-GlcNAcase)
- PAX2 (paired box 2)
- RPRM (reprimo, TP53 dependent G2 arrest mediator homolog)
- SERPINE1 (serpin family E member 1)
- SHMT1 (serine hydroxymethyltransferase 1)
- SMN1 (survival of motor neuron 1, telomeric)
- STK11 (serine/threonine kinase 11)
- TGFB1 (transforming growth factor beta 1)
- TPH1 (tryptophan hydroxylase 1)
- VDR (vitamin D receptor)
- XYLT2 (xylosyltransferase 2)

Set: deviation
